Organism: Rattus norvegicus
Source: Gene Ontology annotations
Aspect: biological process
Evidence codes: ISO sequence orthology

Genes annotated directly (1):
- Pon1 (paraoxonase 1): involved in, ISO

Further genes annotated to more specific terms (208):
Lipa, Gapdhs, Entpd4, Entpd7, Pde4b, Parp14, Aldoc, Pnpla7, Etnppl, Gpd1l3, Fhit, Nt5e, Acot2, Nudt15, Pla2g2c, Gpcpd1, Foxk1, Abhd16a, Pkm, Pla2g4b, Dpys, Pla2g4a, Nudt12, Mir100hgl, Tpi1l2,
Ntsr1, Pgk2, Gdpd1, Nudt5, Ampd3, Mttp, Col6a1, Urah, Vnn1, Pde5a, Plb1, Synj2, Pde10a, Nudt9, Pgk1l1, Pla2g6, LOC134480667, Pde4d, Enpp1, Tpi1l1, Entpd6, Sarm1, Nudt4, Gapdhl10, LOC120101714,
ENSRNOG00000066746, Adpgk, Pnpla8, Pgam1, Dpyd, Cda, Pla2g10, Bcl2l13, Abhd12b, Aox1, Acat1, Smpd5, LOC108352348, Pnliprp2, Eno1, Pde4a, Upp2, Pgk1, Foxk2, Gapdh, Pfkfb1, ENSRNOG00000063421, Galt, Smpd2, Nnmt,
Fitm2, Hint1l2, Nudt8, Nt5c1b, Nt5c3a, Plcb1, Samhd1, Inpp5f, Pfkl, Bpgm, Hk3, Gpd1l2, Abcd1, Galk1, Nudt16, Pla2g4f, Ucp2, Pla2g4c, Lipc, Hk2, Nt5c1a, Pla2g4d, Pfkfb2, LOC120096209, Pnp,
LOC134483923, Pemt, Gpd1l, Hspa12a, Urad, LOC134481589, Vcp, Nudt19, LOC134484128, Dctpp1, Aldoart2, Asah1, Nudt11, Pde2a, Gapdhl3, AABR07028748.1, Pld1, Pla2g7, Upb1, Psap, Smpd3, Ada, Plpp6, Hprt1, LOC134480898,
Mmut, Eno3, Nme1, Hddc2, Nt5c, Smpd1, Plcb3, Plpp1, Itpa, Pfkp, Pde8b, Gda, Angptl3, Nudt7, Nt5c2, Tymp, Gpd1, Gpi, Pgam2, Apoa2, Pla2g5, Gdpd3, Fkrp, Dera, Hkdc1,
Pla2g15, Entpd8, Pfkfb3, Pten, Pklr, Abhd12, Cnp, Dut, AABR07071101.1, Hint1, Dnph1, Prdx6, Enpp2, LOC246267, Pde4c, Pfkfb4, Cesl1, Smpdl3b, Nt5m, Pfkm, Abhd6, Aldob, Mfsd8, Gnat1, Pkml1,
Synj1, Entpd3, Hk1, Pla2g4e, Pde7a, Entpd5, Art2b, Nudt3, Plcg2, Pdxp, Xdh, Plcg1, Aldoa, Ces1f, Tpi1, Entpd1, Acot7, Mlycd, Nudt18, Pde9a, Pde1a, Gapdhl2, Upp1, Pld2, Fabp1,
Eno4, Nudt17, Abhd16b, Entpd2, Smpd4, AC110981.1, Eno2, Gck

GO term: organophosphate catabolic process
The chemical reactions and pathways resulting in the breakdown of organophosphates, any phosphate-containing organic compound.
Identifier: GO:0046434
Synonyms: organophosphate breakdown; organophosphate catabolism; organophosphate degradation
Parent terms: is a catabolic process; is a organophosphate metabolic process
Child terms with annotated genes: phospholipid catabolic process (49); pyridoxal 5'-phosphate catabolic process (1); glycerol-3-phosphate catabolic process (4); deoxyribose phosphate catabolic process (27); inositol phosphate catabolic process (7); nucleoside phosphate catabolic process (150)
